Organism: Homo sapiens
Source: Enrichr library BioPlanet 2019
Set type: genes taking part in a curated pathway
Resource: https://tripod.nih.gov/bioplanet/

Genes (489):
A2M, ABCA1, ABCB11, ABCB4, ABCC3, ABCD1, ABCG1, ABCG5, ABCG8, ABHD5, ACAA1, ACACA, ACACB, ACADL, ACADM, ACADS, ACADVL, ACAT1, ACER1, ACER2, ACER3, ACHE, ACLY, ACOT8, ACOX1,
ACOX2, ACOX3, ACSL1, ACSL3, ACSL4, ACSL5, ACSL6, AGPAT1, AGPAT2, AGPAT3, AGPAT4, AGPAT5, AGPS, AGT, AKR1B1, AKR1C4, AKR1D1, ALAS1, ALB, AMACR, AMN, ANGPTL4, ANKRD1, APOA1, APOA2,
APOA4, APOA5, APOB, APOC2, APOC3, APOE, ARF1, ARF3, ARSA, ARSB, ARSD, ARSF, ARSG, ARSH, ARSI, ARSJ, ARSK, ARSL, ASAH1, ASAH2, BAAT, BCO1, BDH1, BMAL1, BMP1,
CARM1, CAV1, CCN2, CCNC, CD36, CDIPT, CDK19, CDK8, CDS1, CDS2, CEL, CEPT1, CERK, CERS1, CERS2, CERS3, CERS4, CERS5, CERS6, CERT1, CETP, CGA, CH25H, CHAT, CHD9,
CHKA, CHKB, CHPT1, CLOCK, CLPS, CPT1A, CPT1B, CPT2, CRAT, CREBBP, CRLS1, CROT, CSNK1G2, CTSA, CUBN, CYP11A1, CYP11B1, CYP11B2, CYP17A1, CYP19A1, CYP1A1, CYP21A2, CYP24A1, CYP27A1, CYP27B1,
CYP2R1, CYP39A1, CYP46A1, CYP4A11, CYP51A1, CYP7A1, CYP7B1, CYP8B1, DECR1, DEGS1, DEGS2, DGAT1, DGAT2, DHCR24, DHCR7, EBP, ECHS1, ECI1, ELOVL1, ELOVL2, ELOVL3, ELOVL4, ELOVL5, ELOVL6, ELOVL7,
ENPP7, EP300, ESRRA, ETNK1, ETNK2, FABP1, FABP4, FABP6, FADS1, FADS2, FAR1, FAR2, FASN, FDFT1, FDPS, FHL2, FIG4, G0S2, GAL3ST1, GALC, GBA1, GBA2, GBA3, GC, GGPS1,
GK, GLA, GLB1, GLIPR1, GM2A, GNPAT, GPAM, GPAT2, GPAT3, GPAT4, GPCPD1, GPD1, GPD1L, GPD2, GRHL1, HACL1, HADH, HADHA, HADHB, HDAC3, HELZ2, HEXA, HEXB, HMGCL, HMGCR,
HMGCS1, HMGCS2, HSD11B1, HSD17B1, HSD17B12, HSD17B3, HSD17B4, HSD17B7, HSD3B1, HSD3B2, HSD3B7, HSPG2, IDH1, IDI1, IDI2, INPP4A, INPP4B, INPP5D, INPP5E, INPP5J, INPP5K, INPPL1, KDSR, LBR, LCAT,
LCLAT1, LDLR, LDLRAP1, LGMN, LHB, LIPC, LIPE, LPA, LPCAT1, LPCAT2, LPCAT3, LPCAT4, LPGAT1, LPIN1, LPIN2, LPIN3, LPL, LRAT, LRP2, LSS, MBOAT1, MBOAT2, MBOAT7, MCEE, ME1,
MED1, MED10, MED11, MED12, MED13, MED13L, MED14, MED15, MED16, MED17, MED18, MED19, MED20, MED21, MED22, MED23, MED24, MED25, MED26, MED27, MED29, MED30, MED31, MED4, MED6,
MED7, MED8, MED9, MGLL, MMUT, MSMO1, MTM1, MTMR1, MTMR14, MTMR2, MTMR3, MTMR4, MTMR6, MTMR7, MTTP, MVD, MVK, NCOA1, NCOA2, NCOA3, NCOA6, NCOR1, NCOR2, NEU1, NEU2,
NEU3, NEU4, NFYA, NFYB, NFYC, NPAS2, NPC1L1, NR1D1, NRF1, NSDHL, OCRL, OSBP, OXCT1, P4HB, PCCA, PCCB, PCYT1A, PCYT1B, PCYT2, PEMT, PEX11A, PGS1, PHOSPHO1, PHYH, PI4K2A,
PI4K2B, PI4KA, PI4KB, PIK3C2A, PIK3C2B, PIK3C2G, PIK3C3, PIK3CA, PIK3CB, PIK3CD, PIK3CG, PIK3R1, PIK3R2, PIK3R3, PIK3R4, PIK3R5, PIK3R6, PIKFYVE, PIP4K2A, PIP4K2B, PIP5K1A, PIP5K1B, PIP5K1C, PISD, PITPNB,
PLA2G10, PLA2G12A, PLA2G1B, PLA2G2A, PLA2G2D, PLA2G2E, PLA2G2F, PLA2G3, PLA2G4A, PLA2G4B, PLA2G4C, PLA2G4D, PLA2G4E, PLA2G4F, PLA2G5, PLA2G6, PLAAT3, PLB1, PLBD1, PLD1, PLD2, PLD3, PLD4, PLD6, PLIN1,
PLIN2, PLPP1, PLPP2, PLPP3, PLTP, PMVK, PNLIP, PNLIPRP2, PNPLA2, PNPLA3, PNPLA8, POMC, PPARA, PPARG, PPARGC1A, PPARGC1B, PPM1L, PPP1CA, PPP1CB, PPP1CC, PRKAA2, PRKAB2, PRKACA, PRKACB, PRKACG,
PRKAG2, PRKD1, PSAP, PTDSS1, PTDSS2, PTEN, RBP2, RDH11, RGL1, RORA, RXRA, SACM1L, SAR1B, SC5D, SCARB1, SCP2, SDC1, SELENOI, SGMS1, SGMS2, SGPL1, SGPP1, SGPP2, SIN3A, SIN3B,
SLC10A1, SLC10A2, SLC25A1, SLC25A17, SLC25A20, SLC27A1, SLC27A2, SLC27A5, SLC44A1, SLC44A2, SLC44A3, SLC44A4, SLC44A5, SLCO1A2, SLCO1B1, SLCO1B3, SMARCD3, SMPD1, SMPD2, SMPD3, SMPD4, SPHK1, SPHK2, SPTLC1, SPTLC2,
SPTLC3, SQLE, SRD5A1, SRD5A2, SRD5A3, SREBF1, SREBF2, STAR, STARD4, STARD5, STARD6, STS, SULT2A1, SUMF1, SUMF2, SYNJ1, SYNJ2, TAFAZZIN, TBL1X, TBL1XR1, TEAD1, TEAD2, TEAD3, TEAD4, TECR,
TGS1, TIAM2, TM7SF2, TNFRSF21, TPTE2, TRIB3, TXNRD1, UGCG, UGT1A9, VAC14, VAPA, VAPB, WWTR1, YAP1

Gene list: Lipid and lipoprotein metabolism
